# L-tyrosine catabolic process

Organism: Xenopus laevis
Source: Gene Ontology annotations
Aspect: biological process
Evidence codes: IEA electronic annotation

The chemical reactions and pathways resulting in the breakdown of L-tyrosine.

Genes annotated directly (2):
- hpd.L (4-hydroxyphenylpyruvate dioxygenase L homeolog): acts upstream of or within, IEA
- fah.L (fumarylacetoacetate hydrolase (fumarylacetoacetase) L homeolog): acts upstream of or within, IEA

Identifier: GO:0006572
Synonyms: tyrosine breakdown; tyrosine catabolism; tyrosine degradation
Parent terms: is a amino acid catabolic process; is a aromatic amino acid catabolic process; is a proteinogenic amino acid catabolic process
